# BIOCARTA_PITX2_PATHWAY

Organism: Rattus norvegicus
Source: MSigDB C2, Enrichment Map gene sets
Note: members projected from human orthologs

Genes (15):
Dvl1, Med1, Kat5, Fzd1, Hdac1, Trrap, Lef1, Crebbp, Ldb1, Pitx2, Axin1, Apc, Ctnnb1, Gsk3b, Wnt1
